# P-type calcium transporter activity involved in regulation of cardiac muscle cell membrane potential

Organism: Rattus norvegicus
Source: Gene Ontology annotations
Aspect: molecular function
Evidence codes: IBA biological aspect of ancestor; ISO sequence orthology; ISS sequence or structural similarity

A calcium-transporting P-type ATPase activity involved in regulation of the plasma membrane potential.

Genes annotated directly (1):
- Atp2a2 (ATPase sarcoplasmic/endoplasmic reticulum Ca2+ transporting 2): enables, ISS; IBA; ISO

Identifier: GO:0086039
Synonyms: calcium-transporting ATPase activity involved in regulation of cardiac muscle cell membrane potential
Parent terms: is a P-type calcium transporter activity
